GO term: heme transmembrane transport
Species: Bos taurus
Database: Gene Ontology annotations
Description: The process in which heme, any compound of iron complexed in a porphyrin (tetrapyrrole) ring, is transported from one side of a membrane to the other by means of some agent such as a transporter or pore.
Identifier: GO:0035351
Synonyms: heme membrane transport
Parent terms: is a heme transport; is a iron ion transmembrane transport
Aspect: biological process
Evidence codes: IEA electronic annotation

Genes annotated directly (2):
- ABCB6 (ATP binding cassette subfamily B member 6): involved in, IEA
- ABCC5 (ATP binding cassette subfamily C member 5): involved in, IEA
